# ZEB1 (zinc finger E-box binding homeobox 1)

Organism: Homo sapiens
Source: ChEA3 tissue library, other lower GI
Content: genes co-expressed with the factor in samples of this tissue

Co-expressed genes (300):
PRTG, IL1R1, PIK3R1, RBMS1, SPART, AASS, INPP4B, NIPAL2, PWWP3B, JAZF1, SLC7A6, GNAI1, PDGFRA, SLC38A2, SLC36A4, TRAK2, SOAT1, NLGN4X, GALNT13, GRIA1, PLCL1, S1PR3, CLIC4, SNTB2, RORA,
DZIP1, SEMA5A, SNAI2, BTBD3, RHOQ, ADAMTS12, MORF4L2, POLR2M, KATNAL1, CAPRIN1, ARHGAP20, HIF1A, STON1, MOB1B, PABIR1, CLIP4, PTPN11, ZNF449, UST, RCBTB1, BEND6, SHC4, NAALAD2, GBE1, PRRG1,
IFI16, CHST11, HGF, RP11-537E18.1, FGF2, EOGT, TMEM39A, ZBTB1, TRPC1, RC3H2, NFAT5, TEAD1, ELK4, LEPROT, KLHL9, WWTR1, XBP1P1, RORB, MAP4K5, MMGT1, FHIP2A, TRAM1, DTWD1, PTGR3, PRPS2,
WDR75, HSPE1P26, TCF12, SOCS5, NAA50, RSPRY1, SPIRE1, UBE2D1, ELOVL5, ZHX1, CCDC71L, SLC9D1, CACNA2D1, IKZF5, LEPR, FOXO1, MTCYBP14, MAK16, ZBTB21, TXNDC15, NUFIP2, NCOA3, PRKAR1A, CLDND1, TPST1,
LYSMD3, CALM2P2, LONRF1, PATE2, KIFBP, HIPK3, PRKAA1, WDR47, CBLB, BCAT1, BPNT2, WT1, DIPK1A, ZBTB10, SYT14, ANKRD33B, WDR19, ADAM17, TDRD6, RYBP, SERINC3, ACSS3, WDR35, FCF1P8, ZKSCAN8,
PTPN12, CDC27, DIMT1, GLIPR1, AZI2, ATP2B4, ATL3, PLEKHH2, GRIA3, MICU3, USP9YP21, SS18, CTC-493P15.2, DDR2, MBNL2, CHSY3, RECQL, KLRC1, QKI, RNF146, PPP2R5E, IL6ST, TSLIG3A, PHTF1, RRM2P3,
PSMD5, MINDY3, PCDHB12, CD44, ZFP28, UBN2, POGLUT1, AFF4, SLC66A3, APPBP2, ZFAND5, C10orf88, ATP6AP2, ZNF621, RIMOC1, CLIC2, ADAM10, ZNF25, ATP6V1G1P7, CATSPERE, SYTL5, ATXN1, ANTXR2, GPR137B, TAB3,
NMD3, FZD6, FAP, FKTN, CCDC117, RNF150, EEA1, RP11-792A8.3, GULP1, CSRNP2, TUBE1, RP11-192M23.1, KANSL1L, SPMIP3, RP11-474D14.2, GOLT1B, RP11-114F3.5, MOSPD2, TRMT5, DDX6, IL15, RUFY3, RAB11FIP2, DIXDC1, NT5C2,
TSSK4, PLCXD3, TBC1D15, CTD-2062A1.2, WDR41, CAPZA2, CAMSAP2, PAQR3, SETDB2, PKD2, MINAR1, SAMD3, EIF4E3, PFN1P2, KCNS2, PLEKHA8, ACER3, ARNT, IDE, ATP11C, AIDA, VEGFC, PRRX1, JMY, NR2F2,
RIMKLB, AC016753.1, WDR26, GJA1, CTD-2010I16.1, SETD7, GNPDA2, RP5-1052I5.2, ANGPTL5, SESTD1, REV3L, ARHGAP21, OSGIN2, GYPE, RP11-219A15.1, MFAP3, CHIC1, PCYOX1, LARP4, PIGK, NCK1, APBB2, SPATA31H1, USPL1, CDC50A,
RANBP6, UBE2Q2, PRR16, TLR4, DSTNP1, ANKRD28, CRYZP1, NFIL3, EPS15, GLCCI1, OSMR, MAPK6, HOMER1, ATAD1, E2F6, RAB28, PURB, TMED8, SOCS2, FYTTD1, RAB31, ANKRD13C, CCNJ, CSGALNACT2, ATP2C1,
KLHL42, SLC35A5, OGA, ZMPSTE24, ITM2BP1, INTS13, ZNF41, DUX4, PITPNB, ZBTB6, RANBP3L, SLC71A1, CCNYL2, BTBD1, SAR1A, TMED2, UBLCP1, RAPH1, TUB, C5orf22, ERGIC2, CFAP97, OPN1SW, LPAL2, HOXD10
